Gene list: nfatc2
Species: Homo sapiens
Database: Harmonizome dataset GeneRIF Biological Term Annotations
Description: nuclear factor of activated T-cells, cytoplasmic, calcineurin-dependent 2. This gene is a member of the nuclear factor of activated T cells (NFAT) family. The product of this gene is a DNA-binding protein with a REL-homology region (RHR) and an NFAT-homology region (NHR). This protein is present in the cytosol and only translocates to the nucleus upon T cell receptor (TCR) stimulation, where it becomes a member of the nuclear factors of activated T cells transcription complex. This complex plays a central role in inducing gene transcription during the immune response. Alternate transcriptional splice variants encoding different isoforms have been characterized. [provided by RefSeq, Apr 2012] (NCBI Entrez Gene Database, 4773)
Set type: biological term
Association: gene-biological term associations from literature-supported statements describing functions of genes
Measurement: association by literature curation

Genes (24):
- CACNA1C (calcium voltage-gated channel subunit alpha1 C)
- CASP3 (caspase 3)
- CD3G (CD3 gamma subunit of T-cell receptor complex)
- CD40LG (CD40 ligand)
- CEBPA (CCAAT enhancer binding protein alpha)
- CEBPB (CCAAT enhancer binding protein beta)
- EGR1 (early growth response 1)
- FAM3D (FAM3 metabolism regulating signaling molecule D)
- HSF1 (heat shock transcription factor 1)
- IL2 (interleukin 2)
- IL21 (interleukin 21)
- IL6 (interleukin 6)
- JUN (Jun proto-oncogene, AP-1 transcription factor subunit)
- MAP3K8 (mitogen-activated protein kinase kinase kinase 8)
- MIR184 (microRNA 184)
- NFATC1 (nuclear factor of activated T cells 1)
- NFATC2 (nuclear factor of activated T cells 2)
- POLE (DNA polymerase epsilon, catalytic subunit)
- PRKCZ (protein kinase C zeta)
- SCP2 (sterol carrier protein 2)
- TNF (tumor necrosis factor)
- TRA (T cell receptor alpha locus)
- USP22 (ubiquitin specific peptidase 22)
- WNT5A (Wnt family member 5A)
